phosphatidylinositol dephosphorylation (GO:0046856)
Homo sapiens, miEAA, GO Annotations indirect mature

microRNAs (394):
hsa-miR-369-3p, hsa-miR-1912-3p, hsa-miR-548b-5p, hsa-miR-619-5p, hsa-miR-548n, hsa-miR-3689c, hsa-miR-548ah-3p, hsa-miR-190b-5p, hsa-miR-3606-5p, hsa-miR-188-3p, hsa-miR-182-5p, hsa-miR-6785-5p, hsa-miR-4279, hsa-miR-492, hsa-miR-3606-3p, hsa-miR-103a-3p, hsa-miR-128-3p, hsa-miR-152-3p, hsa-miR-216a-5p, hsa-miR-216b-3p, hsa-miR-23b-3p, hsa-miR-3611, hsa-miR-548ap-5p, hsa-miR-6824-5p, hsa-miR-495-3p,
hsa-miR-548i, hsa-miR-7157-5p, hsa-miR-1287-5p, hsa-miR-4722-3p, hsa-miR-4668-5p, hsa-miR-490-3p, hsa-miR-718, hsa-miR-500b-3p, hsa-miR-548am-5p, hsa-miR-383-3p, hsa-miR-6730-3p, hsa-miR-22-3p, hsa-miR-7113-3p, hsa-miR-519a-3p, hsa-miR-3127-5p, hsa-miR-524-5p, hsa-miR-8079, hsa-miR-3689b-3p, hsa-miR-548aj-3p, hsa-miR-6811-3p, hsa-miR-153-3p, hsa-miR-6884-5p, hsa-miR-889-5p, hsa-miR-19a-3p, hsa-miR-32-5p,
hsa-miR-200a-5p, hsa-miR-3943, hsa-miR-27b-3p, hsa-miR-3188, hsa-miR-218-5p, hsa-miR-214-5p, hsa-miR-1914-3p, hsa-miR-17-3p, hsa-miR-498-5p, hsa-miR-6501-5p, hsa-miR-6787-3p, hsa-miR-29b-3p, hsa-miR-412-3p, hsa-miR-155-3p, hsa-miR-545-3p, hsa-miR-425-5p, hsa-miR-3692-3p, hsa-miR-181c-5p, hsa-miR-3652, hsa-miR-125b-5p, hsa-miR-548c-3p, hsa-miR-4423-5p, hsa-miR-26b-5p, hsa-miR-6884-3p, hsa-miR-101-5p,
hsa-miR-193b-3p, hsa-miR-4700-3p, hsa-miR-4733-5p, hsa-miR-4439, hsa-miR-34a-5p, hsa-miR-6736-3p, hsa-miR-1236-3p, hsa-miR-10b-5p, hsa-miR-7151-3p, hsa-miR-6876-5p, hsa-miR-454-3p, hsa-miR-30c-5p, hsa-miR-548x-5p, hsa-miR-450b-5p, hsa-miR-362-3p, hsa-miR-503-5p, hsa-miR-6780a-5p, hsa-miR-584-3p, hsa-miR-30c-2-3p, hsa-miR-3688-5p, hsa-miR-217-5p, hsa-miR-494-3p, hsa-miR-4531, hsa-miR-888-3p, hsa-miR-5584-5p,
hsa-miR-6862-5p, hsa-miR-5703, hsa-miR-520d-5p, hsa-miR-141-5p, hsa-miR-15a-5p, hsa-miR-423-5p, hsa-miR-1250-3p, hsa-miR-6833-3p, hsa-miR-548bb-3p, hsa-miR-548h-5p, hsa-miR-3941, hsa-miR-3136-5p, hsa-miR-891a-3p, hsa-miR-6855-3p, hsa-miR-7856-5p, hsa-miR-20b-5p, hsa-miR-6809-3p, hsa-miR-155-5p, hsa-miR-1301-3p, hsa-miR-595, hsa-miR-26a-5p, hsa-miR-5688, hsa-miR-4295, hsa-miR-329-3p, hsa-miR-106b-5p,
hsa-miR-4516, hsa-miR-6783-5p, hsa-miR-548am-3p, hsa-miR-548w, hsa-miR-376a-5p, hsa-miR-519c-3p, hsa-miR-548c-5p, hsa-miR-4791, hsa-miR-4643, hsa-miR-548a-5p, hsa-miR-548q, hsa-miR-92a-1-5p, hsa-miR-130a-3p, hsa-miR-222-3p, hsa-miR-6779-5p, hsa-miR-130b-3p, hsa-miR-548ak, hsa-miR-559, hsa-miR-221-5p, hsa-miR-6847-5p, hsa-miR-15b-5p, hsa-miR-3913-5p, hsa-miR-548h-3p, hsa-miR-200a-3p, hsa-miR-6514-3p,
hsa-miR-4636, hsa-miR-4746-3p, hsa-miR-4434, hsa-miR-1468-3p, hsa-miR-5692c, hsa-miR-548g-5p, hsa-miR-30c-1-3p, hsa-miR-99a-5p, hsa-miR-4653-3p, hsa-miR-3122, hsa-miR-548f-5p, hsa-miR-221-3p, hsa-miR-484, hsa-miR-4430, hsa-miR-142-3p, hsa-miR-744-3p, hsa-miR-16-5p, hsa-miR-548x-3p, hsa-miR-101-3p, hsa-miR-675-5p, hsa-miR-7152-5p, hsa-miR-335-5p, hsa-miR-181a-5p, hsa-miR-513c-3p, hsa-miR-1225-3p,
hsa-miR-5692a, hsa-miR-19b-3p, hsa-miR-3945, hsa-miR-378a-5p, hsa-miR-6754-3p, hsa-miR-548aj-5p, hsa-miR-149-3p, hsa-miR-130a-5p, hsa-miR-652-5p, hsa-miR-4328, hsa-miR-30b-3p, hsa-miR-3140-5p, hsa-miR-361-3p, hsa-miR-320a-3p, hsa-miR-92a-3p, hsa-miR-548o-5p, hsa-miR-4466, hsa-miR-214-3p, hsa-miR-7977, hsa-miR-3671, hsa-miR-4753-5p, hsa-miR-3135b, hsa-miR-10a-5p, hsa-miR-6512-5p, hsa-miR-8485,
hsa-miR-4728-5p, hsa-miR-301b-3p, hsa-miR-429, hsa-miR-5194, hsa-miR-8062, hsa-miR-29a-5p, hsa-miR-6848-3p, hsa-miR-6807-5p, hsa-miR-6826-5p, hsa-miR-504-3p, hsa-miR-6722-5p, hsa-miR-4694-3p, hsa-miR-375-3p, hsa-miR-548ax, hsa-miR-190a-3p, hsa-miR-6866-5p, hsa-miR-1245a, hsa-miR-4505, hsa-miR-4272, hsa-miR-548d-5p, hsa-miR-6843-3p, hsa-miR-1306-5p, hsa-miR-6506-5p, hsa-miR-548z, hsa-miR-4277,
hsa-miR-548j-5p, hsa-miR-106b-3p, hsa-miR-518c-3p, hsa-miR-17-5p, hsa-miR-302f, hsa-miR-548ay-5p, hsa-miR-34a-3p, hsa-miR-513a-3p, hsa-miR-7-2-3p, hsa-miR-3153, hsa-miR-6515-3p, hsa-miR-6802-3p, hsa-miR-6873-5p, hsa-miR-301a-5p, hsa-miR-5692b, hsa-miR-519d-3p, hsa-miR-607, hsa-miR-7106-5p, hsa-miR-3666, hsa-miR-548ae-5p, hsa-miR-486-5p, hsa-miR-29c-3p, hsa-miR-2467-3p, hsa-miR-4704-5p, hsa-miR-4310,
hsa-miR-205-5p, hsa-miR-302a-3p, hsa-miR-1284, hsa-miR-548ad-5p, hsa-miR-6084, hsa-miR-4796-5p, hsa-miR-200c-3p, hsa-miR-6817-3p, hsa-miR-4789-5p, hsa-miR-26a-2-3p, hsa-miR-107, hsa-miR-603, hsa-miR-26a-1-3p, hsa-miR-127-5p, hsa-miR-548ar-5p, hsa-miR-6799-5p, hsa-miR-4462, hsa-miR-181b-5p, hsa-miR-6074, hsa-miR-20a-3p, hsa-miR-466, hsa-miR-7-1-3p, hsa-miR-374a-5p, hsa-miR-943, hsa-miR-548av-3p,
hsa-miR-25-3p, hsa-miR-6739-5p, hsa-miR-548aq-5p, hsa-miR-6837-3p, hsa-miR-6752-3p, hsa-miR-4438, hsa-miR-548ae-3p, hsa-miR-23a-3p, hsa-miR-4768-5p, hsa-miR-8073, hsa-miR-3128, hsa-miR-92b-3p, hsa-miR-325, hsa-miR-6733-5p, hsa-miR-1295b-5p, hsa-miR-485-5p, hsa-miR-4513, hsa-miR-6842-3p, hsa-miR-93-5p, hsa-miR-548bb-5p, hsa-miR-6873-3p, hsa-miR-200c-5p, hsa-miR-106a-3p, hsa-miR-6778-3p, hsa-miR-21-5p,
hsa-miR-6509-5p, hsa-miR-324-3p, hsa-miR-548as-3p, hsa-miR-3201, hsa-miR-6889-3p, hsa-miR-374b-5p, hsa-miR-20a-5p, hsa-miR-548au-5p, hsa-miR-424-5p, hsa-miR-4524a-5p, hsa-miR-301a-3p, hsa-miR-6883-5p, hsa-miR-4252, hsa-miR-521, hsa-miR-638, hsa-miR-1537-3p, hsa-miR-6504-3p, hsa-miR-192-5p, hsa-miR-215-5p, hsa-miR-124-3p, hsa-miR-144-3p, hsa-miR-1976, hsa-miR-29a-3p, hsa-miR-6727-3p, hsa-miR-195-5p,
hsa-miR-548y, hsa-miR-3658, hsa-miR-141-3p, hsa-miR-6747-3p, hsa-miR-505-5p, hsa-miR-6727-5p, hsa-miR-3121-3p, hsa-miR-7974, hsa-miR-1273h-5p, hsa-miR-5189-3p, hsa-miR-4789-3p, hsa-miR-4253, hsa-miR-6849-3p, hsa-miR-548d-3p, hsa-miR-1200, hsa-miR-410-3p, hsa-miR-1251-3p, hsa-miR-196a-3p, hsa-miR-4778-3p, hsa-miR-548aq-3p, hsa-miR-186-5p, hsa-miR-342-3p, hsa-miR-4427, hsa-miR-497-5p, hsa-miR-5787,
hsa-miR-548aw, hsa-miR-6513-5p, hsa-miR-548j-3p, hsa-miR-548as-5p, hsa-miR-95-5p, hsa-miR-887-5p, hsa-miR-382-5p, hsa-miR-21-3p, hsa-miR-6838-5p, hsa-miR-5089-5p, hsa-miR-193a-3p, hsa-miR-1228-3p, hsa-miR-4257, hsa-miR-370-5p, hsa-miR-106a-5p, hsa-miR-4524b-5p, hsa-miR-3144-3p, hsa-miR-378a-3p, hsa-miR-7110-3p, hsa-miR-3689a-3p, hsa-miR-6857-3p, hsa-miR-921, hsa-miR-105-5p, hsa-miR-3074-5p, hsa-miR-450a-1-3p,
hsa-miR-494-5p, hsa-miR-6768-3p, hsa-miR-1-3p, hsa-miR-646, hsa-miR-187-3p, hsa-miR-548ab, hsa-miR-543, hsa-miR-122-5p, hsa-miR-7853-5p, hsa-miR-18a-5p, hsa-miR-6788-5p, hsa-miR-377-3p, hsa-miR-6738-5p, hsa-let-7b-5p, hsa-miR-346, hsa-miR-4476, hsa-miR-142-5p, hsa-miR-877-5p, hsa-miR-548ac
